RNA Polymerase I Chain Elongation
Homo sapiens, Harmonizome dataset Reactome Pathways 2014

Link: http://www.reactome.org/PathwayBrowser/#/R-HSA-73777
Set type: pathway

Genes (56):
H2BC12 H2AC7 POLR1G CCNH POLR1H GTF2H4 H2AC6 TAF1C CDK7 H2BC21 POLR2H H3C1 POLR1A TAF1B UBTF POLR1B ERCC3 POLR1D H2BC3 H2AX ERCC2 H2BC14 H2AC20 H2AC4 TAF1D
POLR2K GTF2H3 H2BC12L H2AC18 POLR1F POLR1E H2BC1 H2BC5 H2AZ1 H2BC4 H2BC17 H2AC14 H4C1 POLR1C H2BC15 H2BC13 H2AB1 MNAT1 H2BC11 H2BC26 H3C15 TBP POLR2L CBX3 TAF1A
POLR2E POLR2F H2BC9 GTF2H1 GTF2H2 H3-3A
